# Common Migraine

Organism: Homo sapiens
Source: Harmonizome dataset DisGeNET Gene-Disease Associations
Set type: disease
Association: gene-disease associations curated from genetic association studies
Measurement: genetic association by data aggregation from genome-wide association and other genetic association studies

Genes (72):
ACE, ADCYAP1, ANK3, ASTN2, ATP1A2, BDNF, CACNA1A, CACNA1C, CACNA1E, CALCA, CASQ1, CAT, CCR2, COMT, CSNK1D, DDC, DHCR24, DLG2, DRD2, DRD3, DRD4, EDNRA, ESR1, FHL5, GEMIN2,
GFRA1, GNAQ, GRIA1, GSTM1, HCRT, HCRTR1, HLA-DRB1, HPGDS, HTR2A, HTR2B, IL9, KCNK18, KCNN3, LDLR, LIFR, LRP1, LTA, MAOA, MEF2D, MTHFD1, MTHFR, NHERF2, NOTCH3, PHACTR1, PLAUR,
PNPLA6, PRDM16, RABGAP1L, RAMP1, SCAF11, SCN1A, SLC6A4, SOD1, SOD2, SUGCT, TAC1, TBPL1, TGFB1, TNF, TPH2, TRPM8, TSPAN33, TYRP1, UTS2, VDR, WAPL, ZEB2

Link: https://www.disgenet.org/browser/0/1/0/C0338480
